Organism: Bos taurus
Source: Gene Ontology annotations
Aspect: biological process
Evidence codes: IBA biological aspect of ancestor; IEA electronic annotation; IMP mutant phenotype; ISS sequence or structural similarity

Genes annotated directly (2):
- DRC4 (dynein regulatory complex subunit 4): involved in, ISS; IBA
- GRK2 (G protein-coupled receptor kinase 2): involved in, IMP PMID:21659505; ISS; IEA

Genes annotated directly: involved in, IEA (15):
EVC, STK36, SMO, UCHL5, TXNDC15, HHAT, DLG5, SHH, DYRK2, A0AAF6ZDH4, GAS1, HSD11B2, ULK3, CYP27A1, CDON

Genes annotated directly: involved in, IEA; ISS (4):
TMEM216, ARRB2, TEDC2, PDCL

Genes annotated directly: involved in, ISS (5):
ARMC9 ARRB1 CIBAR1 MAPK1 TTC23

GO term: positive regulation of smoothened signaling pathway
Any process that activates or increases the frequency, rate or extent of smoothened signaling.
Identifier: GO:0045880
Synonyms: positive regulation of hedgehog signaling pathway; positive regulation of hh signaling pathway; positive regulation of smoothened signalling pathway; up regulation of smoothened signaling pathway; up-regulation of smoothened signaling pathway; upregulation of smoothened signaling pathway
Parent terms: is a regulation of smoothened signaling pathway; is a positive regulation of signal transduction
Regulates: positively regulates smoothened signaling pathway
